Gene list: regulation of calcium ion import
Species: Homo sapiens
Database: Harmonizome dataset GO Biological Process Annotations 2025
Description: Any process that modulates the rate, frequency, or extent of the directed movement of calcium ions into a cell or organelle. (Gene Ontology, GO_0090279)
Link: http://amigo.geneontology.org/amigo/term/GO:0090279
Set type: biological process
Association: gene-biological process associations from curated gene annotations
Measurement: association by literature curation

Genes (23):
- CAV3 (caveolin 3)
- CCL2 (C-C motif chemokine ligand 2)
- CCL3 (C-C motif chemokine ligand 3)
- CTNNB1 (catenin beta 1)
- CXCL12 (C-X-C motif chemokine ligand 12)
- EGF (epidermal growth factor)
- EPPIN (epididymal peptidase inhibitor)
- FCRL3 (Fc receptor like 3)
- FYN (FYN proto-oncogene, Src family tyrosine kinase)
- KCNN4 (potassium calcium-activated channel subfamily N member 4)
- LGALS3 (galectin 3)
- PDGFB (platelet derived growth factor subunit B)
- PDGFRB (platelet derived growth factor receptor beta)
- PLN (phospholamban)
- PLPP4 (phospholipid phosphatase 4)
- PRKD2 (protein kinase D2)
- PRNP (prion protein (Kanno blood group))
- SEMG1 (semenogelin 1)
- SLC30A1 (solute carrier family 30 member 1)
- SLN (sarcolipin)
- STC1 (stanniocalcin 1)
- TRIM27 (tripartite motif containing 27)
- WNK3 (WNK lysine deficient protein kinase 3)
